# negative regulation of osteoclast differentiation

Organism: Homo sapiens
Source: Harmonizome dataset GO Biological Process Annotations 2023
Set type: biological process
Association: gene-biological process associations from curated gene annotations
Measurement: association by literature curation

Any process that stops, prevents, or reduces the frequency, rate or extent of osteoclast differentiation. (Gene Ontology, GO_0045671)

Genes (22):
- IL4 (interleukin 4)
- BTF3P11 (basic transcription factor 3 pseudogene 11)
- CCL3 (C-C motif chemokine ligand 3)
- ZNF675 (zinc finger protein 675)
- TCTA (T cell leukemia translocation altered)
- LRRC17 (leucine rich repeat containing 17)
- GPR55 (G protein-coupled receptor 55)
- FBXW7 (F-box and WD repeat domain containing 7)
- TLR4 (toll like receptor 4)
- GPR137 (G protein-coupled receptor 137)
- LILRB1 (leukocyte immunoglobulin like receptor B1)
- MAFB (MAF bZIP transcription factor B)
- TMEM178A (transmembrane protein 178A)
- TLR3 (toll like receptor 3)
- LILRB3 (leukocyte immunoglobulin like receptor B3)
- GPR137B (G protein-coupled receptor 137B)
- FSTL3 (follistatin like 3)
- LTF (lactotransferrin)
- CARTPT (CART prepropeptide)
- FBN1 (fibrillin 1)
- LILRB4 (leukocyte immunoglobulin like receptor B4)
- TNFAIP6 (TNF alpha induced protein 6)

Link: http://amigo.geneontology.org/amigo/term/GO_0045671
